PD180717
Homo sapiens, Probes & Drugs

Targets (5):
- EED (embryonic ectoderm development): biochemical pActivity 5.28
- ADRA1D (adrenoceptor alpha 1D): biochemical pActivity 5.24
- ADRA1A (adrenoceptor alpha 1A): biochemical pActivity 5.24
- ADRA1B (adrenoceptor alpha 1B): biochemical pActivity 5.24
- CHRM1 (cholinergic receptor muscarinic 1): biochemical pActivity 6.14
